Set: ppargc1b
Species: Homo sapiens
Database: Harmonizome dataset GeneRIF Biological Term Annotations
Description: peroxisome proliferator-activated receptor gamma, coactivator 1 beta. The protein encoded by this gene stimulates the activity of several transcription factors and nuclear receptors, including estrogen receptor alpha, nuclear respiratory factor 1, and glucocorticoid receptor. The encoded protein may be involved in fat oxidation, non-oxidative glucose metabolism, and the regulation of energy expenditure. This protein is downregulated in prediabetic and type 2 diabetes mellitus patients. Certain allelic variations in this gene increase the risk of the development of obesity. Three transcript variants encoding different isoforms have been found for this gene. [provided by RefSeq, Mar 2010] (NCBI Entrez Gene Database, 133522)
Set type: biological term
Association: gene-biological term associations from literature-supported statements describing functions of genes
Measurement: association by literature curation

Genes (4):
EP300, PPARG, PPARGC1A, PPARGC1B
